# tail of pancreas

Organism: Mus musculus
Source: Alliance of Genome Resources curated wild-type expression
Aspect: anatomical structure

Genes expressed here (1):
- Atp1b1 (ATPase, Na+/K+ transporting, beta 1 polypeptide): (TS23, RNA in situ) PMID:21267068

Further genes annotated to more specific terms (6):
Adamts1, Appl2, Dll1, Klb, Notch2, Sel1l

Identifier: EMAPA:17511
Synonyms: pancreas tail
Parent terms: part of pancreas
Child terms with annotated genes: dorsal pancreatic duct of pancreas tail (2); pancreas tail parenchyma (4)
